Organism: Homo sapiens
Source: Harmonizome dataset CTD Gene-Chemical Interactions
Set type: chemical
Association: gene-chemical associations by manual literature curation
Measurement: association by literature curation

Genes (9):
- CP (ceruloplasmin)
- HTT (huntingtin)
- NFKBIA (NFKB inhibitor alpha)
- ODC1 (ornithine decarboxylase 1)
- SLC26A4 (solute carrier family 26 member 4)
- SOD1 (superoxide dismutase 1)
- TP53 (tumor protein p53)
- TXNRD1 (thioredoxin reductase 1)
- VEGFA (vascular endothelial growth factor A)

Gene set: formic acid
Link: http://ctdbase.org/detail.go?type=chem&acc=C030544
